Organism: Xenopus tropicalis
Source: Gene Ontology annotations
Aspect: molecular function
Evidence codes: IBA biological aspect of ancestor

Genes annotated directly (2):
- myl12b: enables, IBA
- myl9: enables, IBA

Further genes annotated to more specific terms (1):
- limch1 (LIM and calponin homology domains 1)

GO term: myosin heavy chain binding
Binding to a heavy chain of a myosin complex.
Identifier: GO:0032036
Parent terms: is a myosin binding
Child terms with annotated genes: myosin head/neck binding (1); myosin II heavy chain binding (1)
